Organism: Mus musculus
Source: miEAA, miRTarBase mature

microRNAs (6):
- mmu-miR-1929-5p
- mmu-miR-3097-3p
- mmu-miR-329-3p
- mmu-miR-3473c
- mmu-miR-362-3p
- mmu-miR-717

microRNA set: Nphs1
